Gene list: heart development (GO:0007507)
Species: Drosophila melanogaster
Database: FlyEnrichr library GO Biological Process 2018
Set type: genes annotated to a Gene Ontology biological process

Genes (86):
- Sur (Sulfonylurea receptor)
- Chi (Chip)
- dl (dorsal)
- tkv (thickveins)
- Hmgcr (HMG Coenzyme A reductase)
- numb (numb)
- Antp (Antennapedia)
- Mad (Mothers against dpp)
- abd-A (abdominal A)
- fz (frizzled)
- Acer (Angiotensin-converting enzyme-related)
- hh (hedgehog)
- Doc2 (Dorsocross2)
- mys (myospheroid)
- ush (u-shaped)
- bap (bagpipe)
- p38b (p38b MAP kinase)
- Ggamma1 (G protein gamma subunit 1)
- H15 (H15)
- CG3226 (uncharacterized protein)
- p38a (p38a MAP kinase)
- Tina-1 (Troponin C-akin-1)
- Mef2 (Myocyte enhancer factor 2)
- mid (midline)
- Sod2 (Superoxide dismutase 2 (Mn))
- Tl (Toll)
- jumu (jumeau)
- Med (Medea)
- Axn (Axin)
- spdo (sanpodo)
- stumps (stumps)
- Doc3 (Dorsocross3)
- Tm2 (Tropomyosin 2)
- shg (shotgun)
- Fit2 (Fermitin 2)
- Ras85D (Ras oncogene at 85D)
- betaggt-I (beta subunit of type I geranylgeranyl transferase)
- pon (partner of numb)
- robo1 (roundabout 1)
- zfh1 (Zn finger homeodomain 1)
- htl (heartless)
- Cat (Catalase)
- svp (seven up)
- dpp (decapentaplegic)
- prc (pericardin)
- apt (apontic)
- Galphao (G protein alpha subunit o)
- mam (mastermind)
- Ubx (Ultrabithorax)
- GATAe (GATAe)
- EcR (Ecdysone receptor)
- Abd-B (Abdominal B)
- Hand (hand)
- twi (twist)
- srp (serpent)
- slp1 (sloppy paired 1)
- lbl (ladybird late)
- LanA (Laminin A)
- polo (polo)
- pnt (pointed)
- scb (scab)
- kuz (kuzbanian)
- mthl5 (methuselah-like 5)
- qm (quemao)
- yki (yorkie)
- pnr (pannier)
- sgg (shaggy)
- eve (even skipped)
- Act57B (Actin 57B)
- robo2 (roundabout 2)
- pan (pangolin)
- lbe (ladybird early)
- Fit1 (Fermitin 1)
- Sar1 (Secretion-associated Ras-related 1)
- CG43324 (uncharacterized protein)
- tin (tinman)
- arm (armadillo)
- grn (grain)
- CHES-1-like (Checkpoint suppressor 1-like)
- sli (slit)
- GATAd (GATAd)
- wupA (wings up A)
- betaTub60D (beta-Tubulin at 60D)
- loh (lonely heart)
- tup (tailup)
- Doc1 (Dorsocross1)
